# Regulatory T(Treg) cell_Colorectum_Human

Organism: Homo sapiens
Source: Harmonizome dataset CellMarker Gene-Cell Type Associations
Set type: cell type
Association: gene-cell type associations by data aggregation
Measurement: association by data aggregation

Regulatory T(Treg) cell cell from Colorectum tissue from Human (CL_0000815) (CellMarker)

Genes (8):
IL2RA, IL7R, CCR6, FOXP3, TNFRSF4, TIGIT, MAGEH1, CTLA4
